microRNA set: purine nucleotide transport (GO:0015865)
Species: Mus musculus
Database: miEAA, GO Annotations indirect mature

microRNAs (1):
- mmu-let-7b-5p
